Disease: primary ciliary dyskinesia 29
Species: Mus musculus
Database: Alliance of Genome Resources disease annotations
Description: A primary ciliary dyskinesia that is characterized by autosomal recessive inheritance with oligocilia and early childhood onset of recurrent respiratory infections, and has material basis in homozygous or compound heterozygous mutation in the CCNO gene on chromosome 5p15.
Identifier: DOID:0110600
Synonyms: CCNO-RELATED CONDITION; CILD29; primary ciliary dyskinesia 29, without situs inversus
Parent terms: is a primary ciliary dyskinesia
Evidence codes: IEA electronic annotation

Associated genes (1):
- Ccno (cyclin O): implicated via orthology, IEA based on CCNO (Hsa)
